Organism: Nakaseomyces glabratus CBS 138
Source: Gene Ontology annotations
Aspect: molecular function
Evidence codes: IEA electronic annotation

Genes annotated directly (2):
- CAGL0J07502g: enables, IEA
- YHB1 (flavohemoglobin): enables, IEA

GO term: oxygen binding
Binding to oxygen (O2).
Identifier: GO:0019825
Parent terms: is a small molecule binding
